Organism: Mus musculus
Source: miEAA, GO Annotations indirect mature

microRNAs (14):
- mmu-miR-466i-5p
- mmu-miR-466m-5p
- mmu-miR-1192
- mmu-miR-466n-5p
- mmu-miR-466h-5p
- mmu-miR-669m-5p
- mmu-miR-541-5p
- mmu-miR-466d-5p
- mmu-miR-495-3p
- mmu-miR-466l-5p
- mmu-miR-466j
- mmu-miR-466k
- mmu-miR-190a-5p
- mmu-miR-223-3p

microRNA set: late endosome to Golgi transport (GO:0034499)
